Organism: Homo sapiens
Source: ChEA3 tissue library, endocrine glands
Content: genes co-expressed with the factor in samples of this tissue

Co-expressed genes (300):
TEX13C, ATP5PBP6, BTF3P8, RP11-481E4.1, RPL21P17, RPL21P11, RP11-1046B16.1, RP11-1085N6.1, TPT1P1, RP11-730A19.7, RP11-77K12.7, NUTF2P2, RP11-403P14.1, RP11-200A13.2, RPL5P15, RP11-91A18.1, RP13-824C8.2, RPS3AP12, RPL7AP33, RPS4XP21, RPL15P1, RPS27AP3, HMGB1P20, RPS7P7, RP4-612C19.1,
RP11-395C3.1, RP11-248J23.5, RP4-597J3.1, RPS26P8, AC017079.4, RP11-613C6.4, RPS26P55, RP11-553P9.1, RP11-465N4.2, RP11-366L18.1, RPL13AP17, NPM1P6, CTD-2270N23.1, NPM1P48, RP11-516A11.1, HNRNPA1P13, RP11-534L20.4, ATP5MFP3, RPS14P4, RP11-30K9.1, RPL5P33, RP11-215P8.1, AC098828.3, GAS2L1P2, RP11-452K20.1,
RPL5P25, MYL3, SINHCAFP1, RP11-45P22.2, CENPBD1P, RP4-595K12.1, RP13-512J5.1, NLRP9, AC068657.2, CTD-2312P21.1, RP11-677N16.1, HNRNPA1P11, MRPL42P4, RP11-185N2.1, RPS15AP24, RPL9P28, HNRNPA1P20, YWHAEP1, RP11-156F23.2, BTF3P10, TUBAP4, EIF2S2P3, RP11-539G18.1, HNRNPA1P72, PSMD12P1,
FBLL1, RP11-317B17.3, DYNC1I2P1, RPL19P13, XXBAC-BCX105D18.9, HNRNPCP10, MTCYBP7, RP11-237P21.1, RP11-579O24.1, WBP11P1, RPL23AP75, CYCSP11, RP5-1065J22.2, DUX4L29, PHB1P21, RP11-113C12.2, CCT6P4, PRDM13, FAM197Y6, RP11-51L5.3, RP11-112N19.1, RP11-24C14.1, RPS20P32, RP11-562I5.2, RP3-378P9.2,
OR5B1P, RP11-402G3.4, RPSAP43, C1QBPP1, MRPS21P1, RP11-33E24.3, HNRNPCL1, RPS16P8, HMGN1P11, TRIM51HP, HNRNPA1P32, RPL23P4, LSM3P4, RPL7AP23, CCDC54, RPL27AP5, TMEM210, RP4-580O19.2, RP4-738P11.3, RPL21P126, THUMPD3P1, CTD-2060C23.1, AP000797.1, RP11-397G5.2, AC006483.5,
TGIF1P1, MTCO1P1, RP11-462L8.2, FAM133DP, RP11-599J14.2, AC244489.1, RP11-438N5.2, RP11-77O7.1, HNRNPA1P37, RPL22P19, RPS15AP9, RP11-485M7.1, OR7A5, RP11-487I5.4, CTC-273B12.7, CTAGE10P, HSPD1P9, RP11-30K9.7, RPS4XP11, GJD4, RBM17P4, RP11-719K4.3, HNRNPA1P63, RP11-365O16.5, MTND2P5,
ABT1P1, SETP7, HSP90B2P, PGPEP1L, TUBB8P5, ARPC3P5, HNRNPA1P36, NPM1P50, RP1-303A1.1, MYL6P2, TUBB4BP7, CYP2U1, RP11-118F2.2, AC096775.2, HMGN1P10, AC067945.3, CELA3A, TTC9B, CTD-2063L20.1, RP11-19G24.1, SIM1, GSTA11P, RPSAP1, RPL36P16, AFG1L,
RP11-113A11.1, C1DP1, HNRNPA1P21, DUX4L9, RPS26P4, DUX4L28, ZNF511-PRAP1, RP11-259P15.1, RP4-728D4.3, RP11-421N8.1, PRKAG3, EEF1A1P32, GYG1P1, RPL7AP7, RP11-397E7.1, CTB-47B8.5, RPS4XP3, PSMB11, MUCL3, SLIRP, AP000568.2, RP11-377D9.1, RP11-90H3.2, RP4-673D20.6, MUC12,
RP13-15M17.1, SNRPFP1, ZNF781, C6orf136, EIF4A1P1, RPL5P18, RPL21P132, NPM1P46, RPL9P5, RP1-308E4.1, RPL6P2, NPIPA8, RPS7P12, RPL7P37, HMGB1P31, IL9R, RPS7P4, PSMC1P2, HNRNPH1P3, AC006539.2, RP5-875O13.7, GPS2, FAM178B, RP3-486D24.1, BOLA1,
SLC52A3, RP11-242C24.2, RWDD4P2, SERBP1P1, RP11-471L13.3, RPL21P110, AC009120.8, RP11-558O12.1, RP11-690G19.4, RP11-109L13.1, EXOC3L4, RPL7P59, FTLP10, RP11-438P9.2, RPS26P34, RPL34P34, MTCO2P22, LSM3P3, CFAP90, ZNF32, IQSEC3, GPR75-ASB3, RP3-425P12.4, RPS26P2, ATP5PBP7,
CTAGE1, RP11-475I24.9, ALPG, DAQB-143M3.10, LDLRAD1, RPL21P127, HNRNPA3P8, RP11-301G21.1, CTD-2651B20.2, HNRNPA1P30, PCBP3, RPL21P107, HNRNPA1P43, GMPSP1, PTGES3L-AARSD1, YWHABP2, HNRNPA1L3, HSP90AA5P, CDK15, RPL35AP33, RAC1P4, TSTD3P, STMN1P1, SPINK13, RP11-756A22.7,
HNRNPA1P50, C5orf22, EEF1E1, RP11-574K11.31, RP11-85G20.1, POLR1E, AC087163.2, SRI, DNAJC12, RPL9P2, RPL21P120, ACTG1P4, GAPDHP69, CTAGE16P, SMIM22, RPL23AP64, RP11-62H7.3, AC002543.2, RWDD4P1, RP11-288G3.4, CTC-470C15.1, ADH1A, PPIAP16, RPS4XP14, RP11-274B21.13

Transcription factor: ZNF729 (zinc finger protein 729)
